interleukin-23 binding
Canis lupus familiaris, Gene Ontology annotations

Binding to interleukin-23.

Identifier: GO:0042019
Synonyms: IL-23 binding
Parent terms: is a cytokine binding
Aspect: molecular function
Evidence codes: IBA biological aspect of ancestor; IEA electronic annotation

Genes annotated directly (2):
- IL23R (interleukin 23 receptor): contributes to, IBA; IEA
- IL12RB1 (interleukin 12 receptor subunit beta 1): contributes to, IEA
